Organism: Mus musculus
Source: miEAA, NPInter mature

microRNAs (56):
mmu-miR-205-5p, mmu-miR-449c-5p, mmu-miR-376b-3p, mmu-miR-192-5p, mmu-miR-721, mmu-miR-410-3p, mmu-miR-301b-3p, mmu-miR-196a-5p, mmu-miR-1224-5p, mmu-miR-448-3p, mmu-miR-301a-3p, mmu-miR-294-3p, mmu-miR-708-5p, mmu-miR-204-5p, mmu-miR-670-3p, mmu-miR-1192, mmu-miR-106a-5p, mmu-miR-501-3p, mmu-miR-344d-3p, mmu-miR-130b-3p, mmu-miR-93-5p, mmu-miR-6240, mmu-miR-344e-3p, mmu-miR-138-5p, mmu-miR-291a-3p,
mmu-miR-6383, mmu-miR-331-3p, mmu-miR-215-5p, mmu-miR-411-3p, mmu-miR-200a-3p, mmu-miR-500-3p, mmu-miR-302c-3p, mmu-miR-495-3p, mmu-miR-6540-5p, mmu-miR-295-3p, mmu-miR-196b-5p, mmu-miR-379-5p, mmu-miR-20a-5p, mmu-miR-17-5p, mmu-miR-6389, mmu-miR-154-5p, mmu-miR-106b-5p, mmu-miR-6341, mmu-miR-28a-5p, mmu-miR-302d-3p, mmu-miR-339-5p, mmu-miR-20b-5p, mmu-miR-302b-3p, mmu-miR-153-3p, mmu-miR-370-3p,
mmu-miR-141-3p, mmu-miR-1193-3p, mmu-miR-6382, mmu-miR-31-5p, mmu-miR-5624-3p, mmu-miR-423-3p

microRNA set: Ccdc157
